Coffin-Lowry syndrome
Xenopus laevis, Alliance of Genome Resources disease annotations

A syndrome that is characterized by skeletal malformations, growth retardation, hearing deficit, paroxysmal movement disorders, and cognitive impairment in affected males and some carrier females, and has material basis in mutation in the RSK2 gene on chromosome Xp22.

Identifier: DOID:3783
Synonyms: CLS; Coffin syndrome; mental retardation with osteocartilaginous abnormalities
Parent terms: is a X-linked dominant disease; is a syndrome; is a X-Linked Intellectual Developmental Disorders
Evidence codes: IEA electronic annotation

Associated genes (2):
- rps6ka3.L (ribosomal protein S6 kinase A3 L homeolog): implicated via orthology, IEA based on RPS6KA3 (Hsa)
- rps6ka3.S (ribosomal protein S6 kinase A3 S homeolog): implicated via orthology, IEA based on RPS6KA3 (Hsa)
